microRNA set: positive regulation of DNA-binding transcription factor activity
Species: Mus musculus
Database: miEAA, miRPathDB GO Biological process mature

microRNAs (5):
mmu-miR-222-3p, mmu-miR-206-3p, mmu-miR-503-5p, mmu-miR-2861, mmu-miR-3078-5p
